# protein localization to membrane

Organism: Mus musculus
Source: miEAA, miRPathDB GO Biological process mature

microRNAs (1):
mmu-miR-503-5p
